Organism: Homo sapiens
Source: Enrichr library Virus-Host PPI P-HIPSTer 2020
Set type: human proteins that interact, or are predicted to interact, with a virus or viral protein
Resource: http://phipster.org/

Genes (13):
- APP (amyloid beta precursor protein)
- BAD (BCL2 associated agonist of cell death)
- BAK1 (BCL2 antagonist/killer 1)
- BBC3 (BCL2 binding component 3)
- BRCA1 (BRCA1 DNA repair associated)
- EP300 (EP300 lysine acetyltransferase)
- GRB2 (growth factor receptor bound protein 2)
- HSPA5 (heat shock protein family A (Hsp70) member 5)
- RB1 (RB transcriptional corepressor 1)
- RBL1 (RB transcriptional corepressor like 1)
- RBL2 (RB transcriptional corepressor like 2)
- SRC (SRC proto-oncogene, non-receptor tyrosine kinase)
- STAT3 (signal transducer and activator of transcription 3)

Gene list: Yaba-like disease virus 16L protein (gene: 16L)
